# modification-dependent protein catabolic process

Organism: Sus scrofa
Source: Gene Ontology annotations
Aspect: biological process
Further genes annotated only to more specific terms: 486
Evidence codes: IBA biological aspect of ancestor

The chemical reactions and pathways resulting in the breakdown of a protein or peptide by hydrolysis of its peptide bonds, initiated by the covalent modification of the target protein.

Genes annotated directly: involved in, IBA (6):
A0A5G2QQZ4, ISG15, NEDD8, RPS27A, UBA52, UBC

Identifier: GO:0019941
Synonyms: modification-dependent protein breakdown; modification-dependent protein catabolism; modification-dependent protein degradation; modification-dependent proteolysis; modification-initiated protein catabolic process; modification-initiated protein catabolism
Parent terms: is a protein catabolic process; is a modification-dependent macromolecule catabolic process
Child terms with annotated genes: ubiquitin-dependent protein catabolic process (483); prenylated protein catabolic process (2); oxidation-dependent protein catabolic process (1)
